Regulator: Brca2 (breast cancer 2, early onset)
Species: Mus musculus
Database: RegNetwork

Targets (41):
- Agt (angiotensinogen)
- Atm (ataxia telangiectasia mutated)
- Bccip (BRCA2 and CDKN1A interacting protein)
- Blm (Bloom syndrome, RecQ like helicase)
- Brca1 (breast cancer 1, early onset)
- Brip1 (BRCA1 interacting protein C-terminal helicase 1)
- Bub1b (BUB1B, mitotic checkpoint serine/threonine kinase)
- Cdk2 (cyclin dependent kinase 2)
- Chek1 (checkpoint kinase 1)
- Chek2 (checkpoint kinase 2)
- Dmc1 (DNA meiotic recombinase 1)
- Emsy (EMSY, BRCA2-interacting transcriptional repressor)
- Exo1 (exonuclease 1)
- Fanca (Fanconi anemia, complementation group A)
- Fancd2 (Fanconi anemia, complementation group D2)
- Fancg (Fanconi anemia, complementation group G)
- Fanci (Fanconi anemia, complementation group I)
- H2ax (H2A.X variant histone)
- Hmg20b (high mobility group 20B)
- Mlh1 (mutL homolog 1)
- Mlh3 (mutL homolog 3)
- Mre11a (MRE11A homolog A, double strand break repair nuclease)
- Msh4 (mutS homolog 4)
- Msh5 (mutS homolog 5)
- Palb2 (partner and localizer of BRCA2)
- Pola1 (polymerase (DNA directed), alpha 1)
- Rad50 (RAD50 double strand break repair protein)
- Rad51 (RAD51 recombinase)
- Rad51b (RAD51 paralog B)
- Rad51c (RAD51 paralog C)
- Rad52 (RAD52 homolog, DNA repair protein)
- Rpa1 (replication protein A1)
- Rpa2 (replication protein A2)
- Rpa3 (replication protein A3)
- Spo11 (SPO11 initiator of meiotic double stranded breaks)
- Stat5a (signal transducer and activator of transcription 5A)
- Top3a (topoisomerase (DNA) III alpha)
- Trp53 (transformation related protein 53)
- Xrcc2 (X-ray repair complementing 2)
- Xrcc3 (X-ray repair complementing 3)
- Zwilch (zwilch kinetochore protein)
